Organism: Homo sapiens
Source: ChEA3 tissue library, osteoblast
Content: genes co-expressed with the factor in samples of this tissue

Co-expressed genes (299):
SALL1, ECE1, GRAMD1A, SOCS1, MGAT1, COL7A1, TBX5, GRIN2D, TBX4, SAFB, S1PR3, HOXC13, FOXF1, ISL2, ANO4, TCIM, HOXD13, F10, EHD3, CHRM2, RTN2, LYPD3, OLFM4, CFAP126, MAB21L1,
EIF4BP2, TBX3, BICRA, ZC3H4, GRK5, SNX19P2, SERPINH1P1, ATXN7L2, ZFPM1, SIM1, ZC3H3, WFS1, RP11-78F17.3, PCDH8, SOD3, DAB1, AGRN, CTD-2545G14.7, SHC3, TWIST2, GPRC5B, RPL36A-HNRNPH2, MEIS1, ALDH1A1, RP11-1035H13.3,
PRR12, ACVRL1, PRR5, LINC02572, AC018738.2, CDC42EP4, DKK1, LMTK3, CPXM2, REPIN1, SIN3B, TBKBP1, CSNK1E, ISL1, SFRP1, PSG9, CPSF1, FOXF2, EPHB6, ZNF775, RBPMS, MASP1, SYPL2, ARID3A, RIPOR3,
OAF, AC114755.3, OTULINL, CRABP1, CD79B, OR13C2, ZNF519P3, STAT5B, CNNM1, CHST7, CACTIN, TNIP2, NYAP1, CSNK1D, ADH1B, ADCY3, HOXD12, FBXL12, CLIC6, PRIMA1, AC234582.2, MAGEC2, REXO1, HLA-H, HOXC12,
CEBPB, RASL11A, FBXL19, BHLHE22, RP3-509I19.1, BRINP2, PCDH8P1, REXO1L2P, CNN2P1, APCDD1, ADGRA2, ECEL1P2, CLDN7, TERT, EEF1A1P10, PISD, RP13-88F20.1, SHROOM3, TMEM259, TLE1, OR7E4P, PAX3, TAPBP, HSPB3, STRA6,
RAB3D, RPL3P2, TMEM132A, OSR2, AL078584.1, NIPAL4, PBX2, SIX5, SHOX2, ARAP3, SERINC2, CHKB-CPT1B, PLEKHA6, RASL11B, ADH1A, MARK2, TLNRD1, IRS2, S1PR2, PGM5P4, IRAK3, BATF2, HIC1, POR, CTD-2410N18.5,
CHRDL1, ADM, SAFB2, WNT2, TNFAIP2, SAA2-SAA4, IRF2BPL, MYPOP, TRABD, SORBS1, TMEM25, PRKG2, SH3BP2, MGRN1, ATP6V0CP3, LDB1, IL17RA, ZNF710, PDZK1IP1, EDNRB, RGL3, SUCLA2P1, AC069368.3, RP11-231C18.3, FBLN1,
GLRXP3, RP11-589F5.4, IL15RA, FBRSL1, TRHDE, EEF1A1P4, RANBP10, ADRA1B, GPR153, NYNRIN, ADAM33, MBL1P, CLDN11, TTTY25P, UPF1, RP11-111F16.2, ZDHHC23, PTCH1, JAK3, CEBPD, C3, ACKR4, CYP7B1, RP11-169K16.8, TSC22D4,
WASH7P, MTA1, SCAF1, PTK2B, TRIP10, SNCAIP, MAP3K10, TFAP2A, SLC26A6, FBLN2, PRSS59P, SCRIB, PNPLA2, CTD-2576F9.1, OR7D4, WEE1, RUSF1, SLC10A6, TMUB1, TTYH3, HOXD10, CIMAP1B, AGAP3, ZC3H7B, MARCHF10,
C1QTNF1, MBL3P, HCG4P11, MYLKP1, TNFSF13B, PRICKLE3, GLDN, DUS1L, ATP5F1EP2, TSPOAP1, C22orf15, FYB1, MELTF, ITPKC, LGALS9, POU2AF3, DLG4, RP11-461G12.2, SLC22A17, MAOA, TECPR2, RARRES1, ACSS1, ASTN1, OGFR,
ZCCHC3, AC073610.5, GGTLC2, POM121L3P, ZBTB16, IDH2, SSTR1, CSNK1G2, TBX2, HSD11B1, PSG10P, HPSE2, CYP19A1, OPRL1, PARP4P2, SIRPAP1, ROM1, GPX1P2, RP1-4G17.5, FBXO46, RP11-54F2.1, KCNJ8, FKRP, ZNF536, RHOT2,
NECTIN2, RSPO4, FAM162B, PBX4, SLC39A8, ZNF865, GJD3, SLC39A1, EBF4, TDRD10, APOD, EGLN2, UNC93B2, SOD2, STK24P1, OSBPL5, CTA-351J1.1, KRT8P48, SRRM3, RAB11B, HELZ2, RP11-60C6.5, TWIST1, PIM3

Transcription factor: ZNF703 (zinc finger protein 703)
